GO term: AUU codon-amino acid adaptor activity
Species: Candida parapsilosis CDC317
Database: Gene Ontology annotations
Description: A triplet codon-amino acid adaptor activity that recognizes an AUU codon.
Identifier: GO:0033433
Synonyms: ATT codon-amino acid adaptor activity
Parent terms: is a triplet codon-amino acid adaptor activity
Aspect: molecular function
Evidence codes: ISM sequence model

Genes annotated directly (4):
- tI(AAU)1: enables, ISM PMID:9023104
- tI(AAU)2: enables, ISM PMID:9023104
- tI(AAU)3: enables, ISM PMID:9023104
- tI(AAU)4: enables, ISM PMID:9023104
